Organism: Homo sapiens
Source: miEAA, miRWalk GO mature

microRNAs (4):
- hsa-miR-21-5p
- hsa-miR-26b-5p
- hsa-miR-9-5p
- hsa-miR-335-5p

microRNA set: GO2000065 negative regulation of cortisol biosynthetic process
